# histone H2A ubiquitin ligase activity

Organism: Macaca mulatta
Source: Gene Ontology annotations
Aspect: molecular function
Evidence codes: IEA electronic annotation

Catalysis of the transfer of ubiquitin to a histone H2A substrate.

Genes annotated directly (1):
- UBR2 (ubiquitin protein ligase E3 component n-recognin 2): enables, IEA

Further genes annotated to more specific terms (5):
PCGF3, PCGF5, RNF168, RNF2, TRIM37

Identifier: GO:0141053
Parent terms: is a histone ubiquitin ligase activity
Child terms with annotated genes: histone H2AK15 ubiquitin ligase activity (1); histone H2AK119 ubiquitin ligase activity (4)
